Organism: Homo sapiens
Source: GenCC gene-disease validity submissions

Genes (1):
- ANKH (ANKH inorganic pyrophosphate transport regulator): strong (autosomal dominant, Genomics England PanelApp); strong (autosomal dominant, Labcorp Genetics (formerly Invitae)) PMID:11326272 PMID:17186460; definitive (autosomal dominant, G2P) PMID:2712793 PMID:11326272; strong (autosomal dominant, PanelApp Australia) PMID:32366894

Disease: craniometaphyseal dysplasia, autosomal dominant
Identifier: MONDO:0007397
